# bile acid biosynthetic process

Organism: Rattus norvegicus
Source: Gene Ontology annotations
Aspect: biological process
Evidence codes: IBA biological aspect of ancestor; IDA direct assay; IEA electronic annotation; ISO sequence orthology; ISS sequence or structural similarity; TAS traceable author statement

The chemical reactions and pathways resulting in the formation of bile acids, any of a group of steroid carboxylic acids occurring in bile.

Genes annotated directly (13):
- Abcd3 (ATP binding cassette subfamily D member 3): involved in, ISS; IEA; ISO
- Acox2 (acyl-CoA oxidase 2): involved in, ISS; ISO
- Akr1d1 (aldo-keto reductase family 1, member D1): acts upstream of or within, ISO | involved in, IEA; ISO
- Amacr (alpha-methylacyl-CoA racemase): involved in, IDA PMID:11964182; IEA
- Cyp27a1 (cytochrome P450, family 27, subfamily a, polypeptide 1): involved in, ISS; IEA; ISO
- Cyp7a1 (cytochrome P450 family 7 subfamily A member 1): involved in, IDA PMID:1694852; TAS PMID:2335522; IEA; IBA; 1 more
- Cyp7b1 (cytochrome P450 family 7 subfamily B member 1): involved in, TAS PMID:12029625; IBA; IEA; ISO
- Errfi1 (ERBB receptor feedback inhibitor 1): acts upstream of or within, ISO
- Hnf1a (HNF1 homeobox A): acts upstream of or within, ISO
- Hsd17b10 (hydroxysteroid (17-beta) dehydrogenase 10): involved in, ISS; IEA; ISO
- Pex2 (peroxisomal biogenesis factor 2): acts upstream of or within, ISO
- Slc27a2 (solute carrier family 27 member 2): involved in, ISO
- Star (steroidogenic acute regulatory protein): involved in, IDA PMID:15382124

Genes annotated directly: involved in, IEA; ISO (4):
Cyp8b1 Cyp39a1 Baat Slc27a5

Identifier: GO:0006699
Synonyms: bile acid anabolism; bile acid biosynthesis; bile acid formation; bile acid synthesis
Parent terms: is a bile acid metabolic process; is a monocarboxylic acid biosynthetic process
